amino acid transmembrane transporter activity
Sus scrofa, Gene Ontology annotations

Enables the transfer of amino acids from one side of a membrane to the other. Amino acids are organic molecules that contain an amino group and a carboxyl group.

Identifier: GO:0015171
Synonyms: amino acid permease activity
Parent terms: is a transmembrane transporter activity
Child terms with annotated genes: glutamate-gated receptor activity (16); amino acid:monoatomic cation symporter activity (23); acidic amino acid transmembrane transporter activity (15); basic amino acid transmembrane transporter activity (13); neutral L-amino acid transmembrane transporter activity (35); L-amino acid transmembrane transporter activity (58); gamma-aminobutyric acid transmembrane transporter activity (7); D-amino acid transmembrane transporter activity (1); 5-aminolevulinic acid transmembrane transporter activity (1); amino acid:monoatomic cation antiporter activity (2); S-adenosyl-L-methionine:S-adenosyl-L-homocysteine antiporter activity (1)
Aspect: molecular function
Evidence codes: IBA biological aspect of ancestor; IEA electronic annotation

Genes annotated directly (3):
- LOC100523609 (cationic amino acid transporter 3): enables, IBA
- LOC100628233 (cationic amino acid transporter 3-like): enables, IBA
- SLC7A3 (solute carrier family 7 member 3): enables, IBA

Genes annotated directly: enables, IBA; IEA (12):
LOC100523440, LOC100523792, LOC100523969, LOC100524147, LOC100524318, LOC100524499, LOC100626318, LOC100626407, LOC100626505, LOC110255287, SLC7A14, SLC7A4

Genes annotated directly: enables, IEA (8):
- LOC100156775 (solute carrier family 7 member 12-like)
- SLC16A2 (solute carrier family 16 member 2)
- SLC22A4 (solute carrier family 22 member 4)
- SLC38A2 (solute carrier family 38 member 2)
- SLC38A9 (solute carrier family 38 member 9)
- SLC6A20 (solute carrier family 6 member 20)
- SLC6A6 (solute carrier family 6 member 6)
- SLC7A8 (solute carrier family 7 member 8)

Further genes annotated to more specific terms (79):
A0A8W4FIG0, CTNS, GRIA1, GRIA2, GRIA3, GRIA4, GRID1, GRID2, GRIK2, GRIK3, GRIK5, GRIN1, GRIN2A, GRIN2B, GRIN2C, GRIN2D, GRIN3A, GRIN3B, LOC100522735, LOC100523732, MFSD12, SFXN1, SFXN3, SLC15A4, SLC16A10,
SLC17A6, SLC17A7, SLC17A8, SLC1A1, SLC1A2, SLC1A3, SLC1A4, SLC1A5, SLC1A6, SLC1A7, SLC22A2, SLC25A12, SLC25A13, SLC25A15, SLC25A22, SLC25A26, SLC25A38, SLC25A45, SLC32A1, SLC36A1, SLC36A2, SLC36A3, SLC36A4, SLC38A1, SLC38A10,
SLC38A11, SLC38A3, SLC38A4, SLC38A5, SLC38A6, SLC38A7, SLC38A8, SLC3A1, SLC43A1, SLC43A2, SLC66A1, SLC6A1, SLC6A11, SLC6A12, SLC6A13, SLC6A14, SLC6A15, SLC6A19, SLC6A5, SLC6A7, SLC6A8, SLC6A9, SLC7A1, SLC7A10, SLC7A13,
SLC7A2, TMEM44, TSPO2, UCP2
